Set: glycosylated
Species: Homo sapiens
Database: Harmonizome dataset GeneRIF Biological Term Annotations
Set type: biological term
Association: gene-biological term associations from literature-supported statements describing functions of genes
Measurement: association by literature curation

Genes (84):
ABCG2, ACE, ADAM17, ADIPOQ, AFP, AQP10, B2M, BMPR2, CD209, CDKAL1, CEACAM6, CGA, CLU, COL25A1, CREB1, CRP, CRTAC1, CTSS, CXCL8, DAG1, DERL1, DPP4, EDEM1, EPO, ERAP2,
ERBB2, F8, FCAR, FCGR2A, FKTN, FN1, GALNT1, GALNT4, GDNF, GPC3, HBA1, HLA-F, HP, IFNA1, IGFBP3, IL1RN, IL6, IL7, IL7R, KCNK18, LAMP1, LINGO1, LY96, MRC1, MUC1,
MUC16, MUC2, MUC4, MUC5AC, MUC6, NFIB, NPPB, NTF3, PAEP, PDX1, PMEL, PODXL, POMT1, PRNP, PROM1, RNASE2, SELENOK, SELENOP, SERPINA1, SLC5A6, SLC6A2, SSB, ST3GAL1, STK11, STT3B,
TACSTD2, THBS2, TLR3, TLR4, TNF, TNR, TRDN, VWF, WFDC5
